GO term: ductus arteriosus closure
Species: Macaca mulatta
Database: Gene Ontology annotations
Description: The morphogenesis process in which the ductus arteriosus changes to no longer permit blood flow after birth. The ductus arteriosus is the shunt between the aorta and the pulmonary artery which allows blood to bypass the fetus' lungs.
Identifier: GO:0097070
Parent terms: is a artery morphogenesis
Aspect: biological process
Evidence codes: IEA electronic annotation; ISS sequence or structural similarity

Genes annotated directly (4):
- FOXF1 (forkhead box F1): involved in, IEA
- HPGD (15-hydroxyprostaglandin dehydrogenase): involved in, IEA; ISS
- STRA6 (signaling receptor and transporter of retinol STRA6): involved in, IEA
- TFAP2B (transcription factor AP-2 beta): involved in, IEA; ISS
